# Gfi1b

Organism: Mus musculus (genes given as human orthologs)
Source: Harmonizome dataset JASPAR Predicted Mouse Transcription Factor Targets 2025
Set type: transcription factor
Association: target gene-transcription factor associations predicted using known transcription factor binding site motifs
Measurement: association by computational motif search

growth factor independent 1B transcription repressor. This gene encodes a zinc-finger containing transcriptional regulator that is primarily expressed in cells of hematopoietic lineage. The encoded protein complexes with numerous other transcriptional regulatory proteins including GATA-1, runt-related transcription factor 1 and histone deacetylases to control expression of genes involved in the development and maturation of erythrocytes and megakaryocytes. Mutations in this gene are the cause of the autosomal dominant platelet disorder, platelet-type bleeding disorder-17. Alternate splicing results in multiple transcript variants. [provided by RefSeq, Aug 2014] (NCBI Entrez Gene Database, 8328)

Genes (2500):
SYCP3, PRAMEF7, SPIN2B, VN1R5, DEFA6, MSANTD5, OR5P2, EIF1AY, OR4C15, ZNF34, OR8K3, KLK1, FBXW12, KRTAP4-5, MRGPRX1, ZNF429, PRSS2, CEP104, SPOP, DFFB, PRL, H2AL3, CLDN34, TRIM5, OR5B3,
SERPINA3, CWC22, OR4X2, MAGEA10, SSX4B, IFNA7, OR4A16, TAS2R14, OAS1, CCL21, ALYREF, SULT2A1, HSD3B1, CSTA, FPR2, KRTAP4-3, OR2AG2, LOC107987479, OR8G5, FAM9B, RNASE3, PCDHB5, KLRC1, OR4B1, OR10A3,
KRTAP4-1, OR5AN1, OR2A14, OR10AG1, GSTM1, SERPINB9, OR2T5, LRRC8C-DT, VN1R4, ZNF780A, PHF11, OR14A2, IFIT3, OR5H15, TCL1B, CYP3A5, KRTAP13-3, GZMB, CES2, SIRPB1, SERPINB1, FAM111A, CLEC2D, CYP2A7, CES1,
LILRB5, KRTAP10-11, S100A9, OR2AK2, NLRP4, ZNF845, SPINK9, OR4K15, FAM177A1, TAAR8, CDC5L, OR52R1, MAGEB6, KLRB1, OR9I1, LY6S, CD200R1, RDH16, H4C15, TACR1, CEACAM21, NAT8, SERPINB6, H2BC13, RBMY1D,
MNDA, DNAJB5, HOXA10, OR5D3, MPZ, SERPINB3, VDAC2, TACR3, ADCY8, TRIM43B, PLSCR1, OR2H1, CNGB3, ARHGAP25, CREB3L3, CLEC4C, OR4C46, CD209, OR7E24, UGT1A7, ALDH1A1, GSDMA, KCNK10, ZNF724, KHDC1L,
C1R, CCL8, HAVCR1, TTC5, DEFB105B, ELOF1, SOAT2, NHSL2, SERPINA1, IL22, KRTAP5-2, KLRK1, CRISP3, SPINT4, OR56A3, IL2RA, GBP6, SLC22A9, OR5K4, CTAG1B, PPP1R2B, RLBP1, CD300LF, ODF2L, TEX47,
CELA3A, STMN2, BPIFB4, ISOC2, PLP2, H3C13, ARPC1B, IL20RB, WFDC11, RPL29, DDR2, TP53RK, CCL27, IFI35, MMP1, C4A, USP25, PCDHB4, RPGRIP1, PDIA4, TAC3, UGT3A2, DDX59-AS1, MRPL13, MAGEB5,
OR10G9, MTFR1, OR4C16, DNASE2, ARL5C, OR51B6, TAS2R10, CHEK2, PLPP6, CHIT1, PAG1, OR5AC2, DCUN1D1, OR6C76, SLCO1A2, TNN, PPT1, OR14C36, ANG, TAS2R13, SLC6A20, GAL3ST3, ZBTB12, POTEA, LAP3,
HBQ1, PNMA6F, RAMAC, OR3A1, FBXO43, DYNLT2, AKAP17A, IRF2BP1, FYB2, TSC22D4, OR2Y1, APH1B, MUSK, NLE1, SFTPA2, CLEC4M, KREMEN1, TUB, PITPNA, SLC35A1, SLC9A7, AOC1, HOPX, TBC1D32, SGPP2,
ORAI3, TDRD1, ANO10, ZNF892, RAB4A-AS1, LGALS1, OR5D14, CENPM, IGSF8, KRTAP5-11, IL23R, BDKRB1, CTNND2, PTP4A1, ITM2C, TMEM212, OR4F17, DIDO1, OR10S1, OR5K3, EPX, GNPNAT1, OR52E6, C5, TCP10L,
ZNF274, TCF7L2, OR7G1, DEFB116, CCDC134, RIPK2, LRP1B, OR6C70, TSPYL4, WFDC10A, TMEM71, KIF20B, PAM16, NUBP2, CYP4F2, CALB1, HSCB, NDUFAF6, SNTB2, FXYD4, PNKD, LHFPL1, SHOC1, CINP, CCDC107,
RIMBP2, CDY2A, CYP2J2, PTRH2, TLR6, UTP15, ANKRA2, CTSO, LZTR1, REP15, OR2W1, MICA, REG1A, DLC1, DEGS1, NLRP9, SLFN12L, HIPK1, DNAJC5, GPR52, CYCS, OR7G2, SPCS3, CCR5AS, OR52N2,
HSD17B7, ING3, MED15, ABCB1, BBS4, RTL8C, PZP, VSIG2, TPSB2, TRAPPC13, SHLD3, FIG4, ZNF775, DDX49, COPE, NT5C1B-RDH14, DRP2, MAPRE2, ATG4A, PPP1R3C, TSPAN1, METTL24, FMNL3, PLPPR2, GBGT1,
DNAAF3, ANKRD37, MYH11, SLC2A4, RRAGB, EFHC1, ZNF260, RORA, THBS2, MED19, MAPK1IP1L, ZFHX2, CCDC8, ADAM7, OR52N4, SENP2, REC114, NADK2, ANKS1A, AREG, PIGU, STK39, OR8D1, SLC2A7, OR52D1,
MROH7, LGALSL, CSRP1, SESN1, CEP57L1, SLC14A2, POLR3A, OMD, MYBPC1, VARS2, SFT2D1, LTBP3, TOR1B, CD53, OR7D4, PRDX5, RNASEH1, OR10Q1, NSMCE1, RAPGEF2, APOL3, ERMARD, GOLT1A, RBM12B, IFT22,
BORCS6, SDHB, KDELR2, ANTXRL, DNTT, FFAR2, CTBS, COX19, UBE2C, SPINK7, MTRR, LMNTD1, FBXL7, STX3, PXDN, TTK, KLK6, CMTM6, SLITRK3, SEPSECS, CSMD3, VPS4A, ID3, SLC10A6, CAPSL,
BOP1, TMEM67, PSME2, TUFM, SAXO5, PMEL, TAC4, RAB33B, ERCC1, CEP290, TMTC3, NDUFA2, MSRA, PTTG1, NREP, FNDC7, TAF1B, TMTC4, ABCA8, RBM8A, SAMSN1, KIFAP3, MCTP2, OR1A2, STK4,
CALCOCO2, TNFRSF10D, TECPR1, UCP1, PLRG1, REPS2, CXCL3, GXYLT1, MTERF1, VCAM1, TFEB, LGALS3, ZMAT4, TOR3A, TCEAL6, MAP3K20, SARDH, KRT15, MED29, PAF1, ZNF536, GPHA2, RPS9, CEP152, RUNDC3A,
SVIP, ALPP, KANSL1, MANSC4, GJC3, KIR2DL4, PFAS, DPH5, DGCR6L, TEX101, CDH19, ADM2, ANKMY1, FAT2, OR8K5, PRPF31, RPP30, ARHGEF38, TECPR2, MPLKIP, PRPF18, COLEC10, EEF1A2, STC1, EEF1AKMT2,
TGM6, SMIM15, RPRD2, CDC25B, CXCL10, ZNF233, EIF4E1B, SERHL2, AIFM2, TRIM26, MYO5B, TMCC1, RNF103, ACTA1, ZCCHC17, SNRNP40, CST11, ATP10B, SELENOO, RBM44, FZD1, ARL14EP, IRF3, EOLA2, MAGOHB,
COA6, CCL3, HPS6, FANCI, WDR45, IRGM, GSTP1, CYP39A1, VAC14, TEX44, DCX, SLC25A2, SDE2, RRP1B, CACNG6, SPAG17, CLDN10, NUP35, INHBA, AKR1B10, KIF23, CLINT1, KCNMB3, AADACL4, PTPRK,
DIRAS2, CNTN3, EFCAB14, TRMU, GNG4, MRPL41, NFATC4, CCDC9, KRTAP26-1, SGO2, TRIM44, TBPL2, EMC3, FANCD2, NME8, DESI2, NDUFB11, ITGAL, MBD4, ZBP1, GAS2L3, TTLL6, LAMTOR5, IL11RA, PCNX4,
SLITRK1, DCTD, OSTN, NDUFAB1, CPSF3, UBE2G1, CHRNB1, GBP5, CCL23, DHDDS, SUMF1, DHRS7B, RNPS1, POLR2K, ACBD7, IL1RAPL2, PGM1, UXS1, TBL2, ZFP30, CSGALNACT1, SRI, NPR2, SNURF, SUSD5,
BTBD10, TMEM270, TSACC, CCT3, SND1, FAM236B, ZFP69, DYNLRB2, NRSN1, DHRS7C, FHOD1, CAPN10, THSD7A, GNG5B, HNRNPC, OR52B2, TRIM23, OR1N1, SECTM1, RINL, SPINK8, ACSM3, SLC35B3, ZBTB24, IQCB1,
ILKAP, NIT1, PFDN2, ABCC10, SOD2, DUSP12, SEC14L2, NALCN, TRPV1, OR5T2, DSCC1, GLMN, COX5B, CSTL1, MAOB, PAK4, MAGEB2, ST20-MTHFS, HDHD3, UBB, DDX11, MUTYH, TOE1, TYR, OR4C6,
HECA, SLC35D2, SCAND3, SS18L2, DRD1, PRSS55, PRMT5, RUNX1, PARPBP, NUP37, EVI2A, WSCD2, RFX1, NPRL3, WHAMM, AMBN, CALCA, PTPRR, LYPD4, OR56B1, PRR23B, TMEM275, GABRG1, FGFR4, SYT15,
ACER1, EXOC1, PSMC4, RIIAD1, SPNS1, OR56A4, COTL1, KAT6B, OR10A2, OR5M1, SERPINA6, SLC38A1, CNPY2, ADH7, CDK19, OR10AD1, RAG1, IFTAP, CRNN, SERPINA9, VTA1, HSPA13, CLCA4, GDNF, DSTN,
OR5W2, SLX9, KCNH8, TSPAN11, TAAR5, AOAH, HOOK2, PIAS4, UCN3, HEBP2, CPNE2, CBL, ZKSCAN4, TSPEAR, PIKFYVE, ZNF713, PLIN1, FAM181A, ANKRD34C, SPATA31H1, SPATA2, RNF114, APLNR, DEFB132, SLC1A1,
SLCO1C1, MINDY4, OR52A5, PRORP, BPNT1, PPIB, ZUP1, DCP1B, CORT, ELP2, OTOGL, CLDN19, SRFBP1, VWC2L, DZIP3, CIP2A, TMEM258, FEN1, FAIM, DEFB4B, CDC20, ZNF639, PPY, LRRC69, PCDHB13,
OR2AJ1, ABCC2, SMN1, PHTF1, PNMA8B, ARPP21, PNLIPRP1, SLC9C2, PCDHB2, SLC60A2, AGBL3, OR8B3, IQCF6, SH3BGRL2, CLVS1, CFAP52, NCOR1, PIGL, SYSRN, EPHX2, PAK1IP1, FAM171A1, BCO1, KISS1, GMFB,
BAAT, SCG2, ATP5MC2, TLR5, GIMAP4, SMIM40, MPP3, NEXN, RBM19, ERI3, TCP1, FOLH1, DHPS, ELL3, SMDT1, NAGA, PHETA2, TANGO2, ARVCF, ZFP42, FAM246A, STING1, SPATS2, KRTAP7-1, CIMIP4,
CDPF1, TERF1, BCL11B, RPS2, PHGDH, PTK7, NAE1, RTP3, TMEM205, MRPL51, HSF1, DCAF17, KIFC3, RPS15, NEK2, KIF2C, SNIP1, CYP27B1, MTERF2, ELP3, URI1, CKS2, ZC3HC1, CPLX4, PLA1A,
FASTKD4, CCDC154, ITGBL1, FAM90A19, ZRANB1, RPS8, LSM4, MX1, SH3D19, PRXL2B, TTBK1, DERA, PCDHA13, GPR37L1, RNF150, PSMB2, BNIP3, FSHB, PSMA7, TNFSF15, HNF4G, FYN, TRIM50, COASY, VPS37B,
KRT19, GASK1B, TMPO, SLC16A3, ADAMTS10, CD80, PATL1, GORAB, SYTL5, TWIST2, ZNF428, ALG12, RTP2, CCNB1IP1, PARP2, ARHGAP29, CCDC174, OR4D5, MYBPC3, TRAM1L1, MKRN3, FDPS, CDK10, GET1, CLDN4,
CAPN12, CDK17, GLIPR1L1, AHI1, VEGFD, NCOA3, RASGRP4, SLC35A2, MBTPS1, THTPA, GRID1, EARS2, RPF2, UTP3, RMC1, ARTN, MIS12, CNTN5, NFIL3, CAMSAP2, TYRP1, SCN3A, MYO3A, FAXDC2, FIGLA,
PRKAR1A, SKA3, MRPL57, AADACL3, CD38, SFTPD, OR2C1, GLIS1, GABRA1, OR4L1, TRPM1, CIROZ, SLC39A10, CD59, PTGFR, RPL38, PGBD1, CCDC148, PKP4, FSIP1, SYT12, NIPSNAP3A, ZNF334, SIKE1, TIMM22,
NRP1, IL31RA, YTHDC1, ZW10, OMG, SSB, PHF24, SERPINB11, UTP14C, PRKDC, FAM186A, ACBD3, VSIG1, CSTF3, RAET1E, RSPH4A, GLI1, RTF1, GINS4, NXF2, HEMGN, ARRDC3, ARL11, ACSL6, TOMM20L,
SASH3, NAA16, TRIM60, TRIM61, ZSCAN26, FASTKD3, LAMA1, MRNIP, PDHX, RPS23, IKZF2, OR10H2, HMGN5, DUSP28, FUCA1, RUNX3, SNAP25, DPPA2, RAB27B, DHTKD1, DDX18, GPR161, OR51Q1, PDIA3, CATSPER2,
SLF2, SPATA17, PAGR1, IFNLR1, KCTD11, LYPD5, CCDC39, PARL, ITIH2, THOC5, MCL1, EPC1, PGAP1, SIPA1L2, FGF13, CCNT2, MGAM, ACY3, ZNF496, VSIR, WDSUB1, SPAG7, STK11IP, ALPK1, FGF22,
TRADD, FBXL8, SDR16C5, PPP1R37, WDR25, IL18, BCO2, TERT, ANAPC5, TMEM175, GAK, INSC, JPH4, CORO1A, EIF3J, OR5C1, PRDM5, HHIPL1, GPR119, SPEM3, RBM10, SP8, SCAF1, MRGBP, GLUL,
PAIP2B, OR2L8, SRSF10, ZNF692, STOML3, ACBD6, PRR35, PDE1A, GIPR, SMCO2, SETD2, PCDHGB1, TFPT, LRIG3, ARHGEF6, SCGB1D1, RBM43, SUPT3H, BUB1, IFT122, CFAP144, TNIP2, ZIC1, RIMBP3C, HLF,
GRIA2, ANGPT4, MREG, NUPR1, SCN1A, NAAA, HMBS, MGST1, ZAN, PCDHGA9, PLIN4, HMGB2, PRKAB2, RNF168, SARNP, BCL9, UNK, PCBP3, XRCC3, CLRN1, TRPC5OS, GRIPAP1, NDFIP1, PEX39, KCNK2,
RDH5, CA5A, PIP4P2, PRSS36, SNX1, CIAO2A, XRN2, SPPL2C, IDI2, SLC28A2, ISCA2, ANXA1, RMND5B, PNMA5, PRPSAP2, GSDMC, ASAP3, ANKRD54, PIAS2, AGXT, FAM53A, TMEM9, PGAM4, TFAP2B, HNRNPUL1,
HPX, PARP3, SLC35E4, SULT1B1, SARS1, PKN3, MSN, TMEM179, PABPN1, LYRM7, A2M, PPP1R17, CEACAM16, ACADM, MITF, PCDHA4, COX4I2, P2RX7, CCNQ, WASH8P, SOAT1, SGF29, DHRS7, GJA8, SLFN11,
CDK12, C1QTNF5, LINC02560, LDLR, FRMD7, CD302, CYB561, NMUR1, HIPK4, STAB2, TMEM260, COX7A2, NAPB, SCRN2, VSNL1, CIB3, TUBB2B, ZSCAN12, TSPAN31, AQP3, MAP2K6, TLR1, GINM1, PPIL4, FBXL12,
RAB35, ASB4, SYT4, ZBTB32, CAPZA1, GADD45GIP1, NDUFAF3, BMX, FLG2, KISS1R, OOSP2, PSMA2, MRPL32, CLDN6, YWHAB, MS4A1, GTF2IRD1, SLITRK4, PDAP1, BUD31, NAIF1, NOD2, FARP1, TFEC, MPZL1,
UTS2B, RNF8, POLR1G, ECD, RC3H2, FAM149B1, ANTKMT, EMCN, EFCAB7, SDK1, ASB8, PRKX, METTL1, RPS14, OBP2B, NMU, DUSP14, HRNR, SCN2A, ZC2HC1C, AURKAIP1, VASH1, NR5A2, FBXO34, PECR,
TMEM169, BRIP1, TTC16, IL15, CNTLN, PARS2, PPP6R3, RPL37A, DSC3, GNAT1, OR13C3, DRG2, ATP6V0E2, PADI3, TMEM179B, ARHGAP15, OSER1, TAS1R1, PTCRA, OR2A1, DUS3L, RAB3GAP1, ATP6V0D2, PSMD10, TMEM225,
PIGO, PLA2G1B, CACNA1A, NFIA, DYNC2LI1, KAZN, SPARC, FBXO47, ARL13B, DENND4C, SGK3, GLRX, MSANTD4, ITGA6, KXD1, FKBP8, UBL4A, DHX29, MTREX, INTS6L, NSF, LCA5, LRRC31, TDRKH, C1QTNF1,
BRD1, DCAF12L2, RGMA, OR51G2, LY9, AMIGO2, MYOZ3, TAS2R7, MYEF2, HLA-DRA, TMEM192, USP32, ZNF395, SPATA31F1, ELOC, PELI2, NCF2, PFKL, TNR, GABRE, HSD17B13, OR6K2, SLC31A2, CDC14A, SERPINB5,
SH2D3C, ALX4, PI4KA, SIRT1, CCDC15, ABCA9, GZF1, ABI3BP, SPINK2, FBXW9, CASP8, RABEP2, MOSPD2, SPEF1, BRCC3, INAVA, SRSF6, DGKB, FGF7, ADAD2, ZNF711, L3MBTL4, BRMS1L, AKT2, TNPO1,
ACVR1C, GTF2E2, HUS1B, FIBCD1, CYLD, CKMT1B, METAP2, ACTR1A, AMPD3, TET3, SEMG2, SMIM12, AOC3, ROBO1, CXXC1, KIFC1, CD99L2, UNC45B, B3GAT3, NSMAF, IPCEF1, CCDC192, SPAM1, RGSL1, TXNL1,
KRT26, LACTBL1, AEN, GTPBP2, DCTN5, VIPR2, PALB2, RDH8, RIC3, MTTP, UBAP2, ADGRL4, EOMES, TJAP1, ASB18, DMBX1, FGG, ARFGEF3, MZF1, STIL, RPS6KA5, CEP128, TSHR, B4GAT1, CIB4,
IL20, LRRC38, ZP2, RCC1, KLK5, MAP3K2, HCFC1R1, UGT2A3, ZFP14, OTOP1, SLC10A1, PWP2, EIF5, OR2A2, ZBTB45, GRAPL, SLC11A1, HCCS, OR4D10, DPEP3, PRR5L, GNMT, NIPA1, OR6C1, KCNF1,
SERINC1, TRMT2B, MPV17L2, TXLNB, MAP3K21, PLCG2, TAS2R41, VWF, CKAP5, SAXO1, IFT70B, DUX4, TMOD3, CARD14, CACNB2, COMMD5, RP9, CACNA2D4, CMC4, ARMCX5, GPRASP1, RFC3, CYP2C18, BHLHE41, SCG5,
CNPY3, RBMS3, FAM13A, SERPINI1, PDCD10, VDR, TMPRSS13, PCDHB1, CDCP1, OR2D2, PCDHGB2, CD200, EFNA3, LINGO4, G6PC3, TRIML1, OR5B12, RXFP2, HELLS, SLC6A18, SPMIP9, GPR152, LMTK3, HTR2B, UBA7,
PDCL2, LSMEM1, CRYAB, FAM240B, SLC9A5, DHX34, CHTOP, CBR1, RAB18, MYLK3, GPX6, SLC1A5, BHMT, MIER3, TRIM40, TRAM2, SNRPA1, PPP4R1, FBXO15, ATP6AP2, LRRC25, ACAA1, RIOK3, SLC17A2, BUB3,
SMIM17, CIB1, DPP6, CNOT3, PXMP2, SPTBN2, HOXB13, UBN2, MKRN2OS, CNGB1, ZSWIM9, CPA4, CABP4, NKAPL, ISCA1, SEMA4G, DOCK10, BATF, PON1, NOXA1, ALDOC, TRAPPC11, RWDD4, CYSTM1, TMEM101,
LAGE3, PAQR6, THEM5, LRIG2, ELOVL5, GNG2, PXMP4, S100A10, TRIM6-TRIM34, KRT12, NFILZ, SMIM8, CUL4B, EDNRA, YPEL4, LAD1, SLC7A8, RNASE12, BPIFA1, WFDC9, PRIM1, C1S, DMRTC2, FSD1, TPH2,
SAAL1, CITED1, KCTD19, LRRC36, NDUFAF4, CHRNA6, CDK5RAP1, AICDA, RAB17, LGI4, EDNRB, PPP1R13L, PLEKHA2, KRT6C, POLR1D, CTRL, PLPBP, HEPACAM, HNF1A, SPINK13, TYW2, OR2L13, VMO1, TRH, WBP2,
TNFSF10, MSTN, TAB2, MIPEP, SLCO4C1, RPL12, LRSAM1, SLC25A53, SLITRK6, GTPBP10, TRPA1, ARPC2, EHF, TAS2R3, TPGS1, A3GALT2, PALS2, RCSD1, TM4SF1, TRMT61A, IL9R, DTX2, XIAP, BBS1, CYP4F12,
CBY3, TTLL1, RD3L, SMAD6, HABP4, RPEL1, MAIP1, TYROBP, ANO7, REPIN1, GPC5, TMEM74, ADAM28, ARPC3, QRFPR, VWA5A, SPINK1, FSCN3, PPARGC1A, DDX56, TEX12, PCDHGA5, RHOJ, IKBKE, CRTAC1,
BIRC5, CFP, LRRC8D, GDE1, PPP1R27, POLR1B, ZNF582, MOGAT2, CDKL5, PLLP, EMX1, TSHB, KRT76, PNISR, PGPEP1, KBTBD6, ABI1, RIPK4, RNF19A, SERTAD1, XYLT1, COG2, OR51A7, WDR64, COX7A2L,
IGSF6, IGFALS, MYOCD, SULT1E1, SMIM45, OR5L1, CASR, MPEG1, PMEPA1, GPR39, BCL7A, CPA6, OR7A17, PLSCR5, GAP43, PLA2G4F, MKX, ENPEP, TNP2, DPY19L2, ABO, ERGIC1, CRX, DNAAF6, ABCD3,
ZDHHC11, OR52P1, CENPW, LDAF1, SLC16A14, ITPKB, PES1, PARP9, NTSR1, CD300C, SNX32, LGSN, GPATCH8, MPG, DLX4, EFHC2, CLDN14, XCL1, IL36RN, GPR45, PLEKHJ1, LMNB2, AMDHD2, SLC8B1, PTGES,
GRIA1, CXCL9, ATAD3A, PM20D1, SH2D2A, BGLAP, WDR4, NDUFV3, DPH6, CMTM2, TPRA1, CNOT6, FSIP2, EXOC6, WFIKKN1, LZTS1, BOD1L2, DDX39A, B4GALT7, SEC23B, TNFRSF13B, COMMD6, FNDC5, RWDD2A, PGM3,
TROAP, CROCC, PBX1, XPNPEP1, MASP1, CYP17A1, UNC5D, ABITRAM, GPRC5B, RBBP9, ZNF593OS, BRK1, SLC9B1, NFAT5, TENT2, DMBT1, H1-1, PRICKLE3, SYNGAP1, CD22, CCDC159, SNAI1, CD300LB, GPR173, PLEKHG4,
SPATA6, EYA1, ACKR4, CCDC180, OR5B21, DDB2, HIKESHI, HOXB7, SST, UTP25, CYP1B1, DRC9, RACGAP1, AP2S1, DFFA, XRN1, RNF151, GPN1, HHAT, H1-6, MS4A15, CHI3L1, NTS, ABHD16A, PHLDB2,
NR2E1, N4BP2L1, PLOD2, CDO1, TTLL10, CENPE, PDSS1, PROCR, CALML5, ZNF382, UNC93B1, CIMIP2A, PROK1, IL17F, GTF2H1, HPS5, LIPC, ST3GAL6, HSPB7, HIGD1C, SUCO, CABYR, EBI3, LDHD, SELENOS,
DNER, UCMA, KLKB1, MYCBP2, EIPR1, GNAI1, OR8H3, DCLRE1B, OR10C1, CEP89, FAAP24, GLO1, PHKG1, MOGAT1, FAM89A, JTB, MTAP, DOK1, PSD4, IFNAR2, LOC390937, SEPTIN14, SKA2, PRR11, MRPL18,
CSF1, COQ6, MFSD6L, STRN4, MRPS35, JRKL, LINC02610, RIOX1, KMT5A, PGGHG, CNN2, SF3A3, ABCB4, STAC3, TAF2, RLIG1, IFT74, TEAD2, CCDC170, S100A11, PGK1, CISH, PPP1R36, MAEA, IL10RA,
FURIN, IFI44L, EID2, ALKBH2, DPEP2, ZNF277, DOCK4, RGS9BP, GADD45G, RORC, CAPN6, CR1, STAT3, EVI5, IQGAP2, KLK8, LCT, BSPRY, MYO7B, AANAT, SLC22A7, MCM4, SLC44A3, SERP2, USP45,
SLC36A2, HDAC6, AK3, GEN1, SPRN, ZNF24, C1QTNF3, LGALS14, OR4E1, ADAMTS19, TP63, TMEM45B, TBC1D21, NRXN1, HSPB1, C8A, DGAT2L6, PLOD3, NOL9, SPTSSA, FKBPL, A1BG, ABCG1, EIF3L, ALKBH4,
LRWD1, NPRL2, CYB561D2, GNPDA1, ZNF598, DEFB124, CHRM2, RUMY4, BBC3, CLASP1, HYPK, PTPN18, KCNRG, SPATA13, FAM76A, ATRIP, TIRAP, MLLT10, OR5AP2, CSNK2A2, ERC2, PRPF40B, ANGPT2, ZMYND8, TAF1A,
ZWILCH, UFL1, FOXL1, CPSF1, FGD3, CD276, ZNF32, DKK3, CABS1, SMAD4, RRP36, DNASE1L2, SNU13, HSPA9, FBXO27, NCAPD2, SNX31, SRRT, SERPINA2, KCNH5, GBP4, ZNF561, MAJIN, CDC7, ENDOV,
PNPLA1, NEURL3, LSM5, CEP164, SLC40A1, NEU2, DNMT1, ACKR3, S100A14, FOXD3, CDC37L1, PAPOLB, ARHGDIA, MTG2, GCLM, LY6L, NAGS, BUD13, ANTXR2, TAS2R39, AP1AR, WDR55, LRRD1, ANKH, TAC1,
MYDGF, VPS52, FGF14, SDHC, CYTIP, PRNP, RNF26, GYS2, RPAP2, FXYD2, FAM222B, HMMR, NUDCD2, PTER, NFASC, KIF26A, NRIP2, SLC37A1, MED12L, RWDD1, LEPROTL1, COMMD8, PUS10, BCHE, EMB,
LTBR, JAGN1, ALPK2, BCL2L12, ATIC, SCTR, THAP1, TRPC5, MAB21L3, APLP2, GGPS1, ARID4B, SLC25A38, RASSF8, TMEM231, PRR36, UXT, IMPG1, OR52K2, PRRC2C, CDC25A, CZIB, TMEM204, NUDT16, ERO1A,
EFNB1, AIMP1, WFDC2, GCA, NPL, KDM8, TARBP2, CELA2A, ZNF23, GPCPD1, ASPM, CDH17, SLC25A27, OR9K2, TCL1A, NPY1R, CHCHD4, RAI2, ARL6IP1, TMEM69, ZNF296, CDH10, CD300LG, NHSL3, ABCB8,
MPHOSPH6, CACNG3, TEF, LRRC52, CUL1, ZNF446, TRNAU1AP, MYCT1, JAK3, BTBD18, HPSE2, ZNF628, SCNN1A, PCDHB16, HEXIM2, MSX1, KCTD7, CUEDC1, FER1L6, RAD23A, MZT1, MSTO1, TRIM22, DYRK4, NPC2,
PCDHAC2, TRAF3IP2, FRMD8, RFPL4B, BLCAP, EGFL6, SKA1, TCF20, DSPP, LSM6, ST8SIA3, NGLY1, OXSM, IPO7, GTF3A, MRPL45, ST7L, CCDC141, NKG7, PBLD, DOT1L, UBFD1, SLC25A46, MTBP, PUSL1,
DES, ABCF1, NOTO, COMMD7, CITED2, IHO1, AMBRA1, ZNF45, ISY1-RAB43, ANKS3, DNAAF8, SYNPO2L, TAF9, MFAP2, TFAP2D, POLR1E, MAMSTR, CTDSPL2, RAD51AP1, PRSS54, TMEM273, FBLN5, FAM13C, CPA2, DEPP1,
RANBP6, CFI, EXOSC2, FOXJ3, KIF13B, GYPE, ANKRD46, SSBP1, OMA1, NSD3, FAM174A, CMC1, AFG2B, SERTAD3, TMED1, CGNL1, RBSN, ERMN, TMEM63C, CLEC2L, LRRC74A, ANGEL1, RPN2, MSANTD2, TAL2,
OR52E2, PML, CLDND1, STAM, MAG, PRSS48, SPACA7, UQCC1, CLEC1B, CBX1, CHGA, RNF113A, VPS41, TRDN, TRABD, IGSF23, CLHC1, RPS27A, PRR30, LRRC73, BRAT1, SMIM7, ENPP5, KRTAP3-1, TMEM120B,
DMRT2, HOMER1, CRYBA4, HHLA1, FAM187A, DDX20, HOGA1, PTPN9, TMEM128, NUBPL, PCDH10, STK11, TNFRSF11B, F12, CXCR2, SLC19A2, APTX, ELMOD3, XPR1, ACTRT2, RAPGEF5, TMEM82, DDIT4L, MRPL24, KIAA2012,
ADAT2, PEX3, ATAT1, CTDSP2, PCDHB3, NLRP1, INTS10, BFAR, MDN1, SLC44A5, STK35, ADH1B, TP53INP2, POU6F2, GPR156, SCEL, RCC2, SLC16A12, ACADS, HID1, MAP1LC3A, AOX1, INSL3, RNF112, NID2,
DLST, PROX2, MMP28, SARM1, CFAP97D1, ENAM, KLHDC9, DNAJA4, GCNT3, DDX19A, MAGED1, ECHDC1, CADM1, SLC35E3, PLEKHD1, TFPI, PNRC1, FHIP1B, OR52N5, SEC23IP, ARMCX4, NPS, LARP1, KCTD17, SGSM1,
TBCK, QARS1, MBNL2, RFC2, DAPK1, TMEM86A, PSME3, MS4A7, AADACL2, ADAM10, HOXB3, EXT1, AHSG, P3R3URF, SALL4, CLDN20, PRODH2, KDM6A, ACACB, EXOC3, GRM2, HAS3, IFT56, SPMIP1, OR14J1,
CACNG7, EXO1, FAM131C, EXOSC10, FBLN1, DNAJC5B, BCL2A1, RAB38, MMP27, TTC39B, PLAC8L1, ERI2, REXO5, CHCHD10, MAP4K5, ERG, LY75-CD302, DSN1, RNASET2, HAL, RPAP1, SV2A, KCNIP4, CCL28, RAB39B,
DDX52, OR5M11, MAGEH1, ETFBKMT, CD4, TLR2, TRPC7, ACO2, PHF5A, ARL8A, TRIQK, RGS20, SPG21, OR6B3, DDX47, TMED5, GUCA2A, CCDC18, DPF3, PRSS56, CLRN3, PRIMA1, CACNG5, DNAJB13, EML6,
OR8A1, KCTD5, KDSR, GRN, DEFB121, CNRIP1, DERL2, MTARC1, LYN, OLFML1, ZBED4, ADAM8, SYNPO, LYSMD3, TNFAIP1, IFT20, FAM53C, LRATD1, NIPAL4, SERF1A, KAT5, RPP40, KMT5C, MCM10, ACOT1,
TWNK, OR51F1, GPR21, IL17C, H1-2, IFNK, MBTPS2, SLAMF9, UHMK1, MAGED2, IPO11, ANXA13, SLC38A6, ERCC3, TRMT5, UBXN2B, TRPV2, DYNC2I2, ETHE1, ZNF575, ZFP2, PLD3, KCNV2, FRMD5, UBE2T,
SLC5A7, SYCP2, SHMT1, PIN4, IL18BP, CSPG4, CPHXL, TTC17, RNLS, TMEM145, CACNA2D1, GTPBP3, EMC4, RPS11, LMNB1, BICDL2, GCNT7, COL20A1, KIAA0319L, NCDN, CLDN25, PLA2G4E, SNAPC2, GPNMB, TMEM232,
CAPZA3, C1QC, PPA2, HCST, FBXO38, PKD1L1, PXK, SRXN1, LIAT1, DEFB119, TXN2, RLIM, SLC25A32, MGST3, TM6SF2, RASL11A, HVCN1, NANOS2, SCG3, TDRD5, PDPK1, SELENOI, CFHR1, CRYGN, LRRC47,
DUSP21, IBTK, CEPT1, DRAM2, BCAR3, SIPA1L1, RABGGTA, KHDRBS2, SULF1, FAM170B, TOMM7, TIAL1, CTSA, PDCD2L, SEC62, SLC6A4, COMMD1, MRPS34, CSTPP1, TMC7, SCN10A, OXA1L, RNF128, SYTL1, ARAP2,
SCP2D1, OSTF1, HABP2, SYT14, OSTC, HDAC8, DGKQ, DIS3, PIBF1, LCMT1, NHERF1, ECT2L, PSMB8, FUCA2, PURG, TENM3, ARL14, DPY30, DNAH8, EDRF1, GSKIP, GABRR1, SPTBN4, BLVRB, SQLE,
RNF43, P3H1, TMEM40, SLF1, PCLAF, MTNR1B, OR1N2, GRK6, TSBP1, BCL2L14, ECHDC2, ELK4, CALY, UBE2E3, SLC22A13, FER1L5, ZHX3, STIP1, ST6GALNAC4, RFESD, TOX, ARHGEF2, TTC1, SFMBT1, ZXDC,
KCNIP1, HBA2, LCE5A, NMT2, PSMG1, SIRAL2, SMIM3, POMP, RBM26, AQP6, ASDURF, MLKL, MYOF, EHD1, SAMD4A, OR51B4, WASHC4, DMAP1, SLC7A1, SLC35G2, PTGR2, CAVIN2, GRXCR2, MEA1, ECEL1,
DYNLRB1, BUB1B-PAK6, CCDC50, CD79A, ODF1, HSPA5, TC2N, CENPF, PLEKHG3, ZBTB34, H2AC4, ITGAM, PALM2AKAP2, TMEM176B, HIGD2A, DCDC2B, REPS1, NOP16, IFITM5, TREX2, ITGB3BP, JCHAIN, MTCH1, NT5C, SNRPB2,
ABHD14B, CCDC34, SYNDIG1L, ARHGAP17, GPAM, KLHL18, IL3, CA3, TSPAN2, PWP1, TMCO5A, WRN, HYAL3, SAT2, CCN3, OR5D18, ANXA7, CHAMP1, VGF, PRAF2, ALDH8A1, H2AX, OR9G4, EDC4, TRPM3

Link: https://ncbi.nlm.nih.gov/gene/14582
